Salivary Gland Carcinoma
Homo sapiens, Harmonizome dataset DisGeNET Gene-Disease Associations

A salivary gland cancer that has_material_basis_in epithelial cells. (Human Disease Ontology, DOID_0050904)

Link: https://www.disgenet.org/browser/0/1/0/C0948750
Set type: disease
Association: gene-disease associations curated from genetic association studies
Measurement: genetic association by data aggregation from genome-wide association and other genetic association studies

Genes (46):
- ACACB (acetyl-CoA carboxylase beta)
- ACTN4 (actinin alpha 4)
- AR (androgen receptor)
- BCL2A1 (BCL2 related protein A1)
- BRCA1 (BRCA1 DNA repair associated)
- CCND1 (cyclin D1)
- CD274 (CD274 molecule)
- CDKN1A (cyclin dependent kinase inhibitor 1A)
- CDKN2A (cyclin dependent kinase inhibitor 2A)
- CDKN3 (cyclin dependent kinase inhibitor 3)
- CTAG1A (cancer/testis antigen 1A)
- CTAG1B (cancer/testis antigen 1B)
- DCTN6 (dynactin subunit 6)
- EGFR (epidermal growth factor receptor)
- ERBB2 (erb-b2 receptor tyrosine kinase 2)
- ESR2 (estrogen receptor 2)
- FGFR1 (fibroblast growth factor receptor 1)
- FGFR3 (fibroblast growth factor receptor 3)
- FHIT (fragile histidine triad diadenosine triphosphatase)
- GAGE7 (G antigen 7)
- HGF (hepatocyte growth factor)
- IFI27 (interferon alpha inducible protein 27)
- KIT (KIT proto-oncogene, receptor tyrosine kinase)
- LGALS3 (galectin 3)
- MAPK3 (mitogen-activated protein kinase 3)
- MDM2 (MDM2 proto-oncogene)
- MDM4 (MDM4 regulator of p53)
- MET (MET proto-oncogene, receptor tyrosine kinase)
- MFN2 (mitofusin 2)
- MMP2 (matrix metallopeptidase 2)
- MMP9 (matrix metallopeptidase 9)
- MSLN (mesothelin)
- MTDH (metadherin)
- PPARG (peroxisome proliferator activated receptor gamma)
- PRKDC (protein kinase, DNA-activated, catalytic subunit)
- PSMD9 (proteasome 26S subunit, non-ATPase 9)
- RAD52 (RAD52 DNA repair protein)
- SMUG1 (single-strand-selective monofunctional uracil-DNA glycosylase 1)
- TICAM2 (TIR domain containing adaptor molecule 2)
- TMED7 (transmembrane p24 trafficking protein 7)
- TMED7-TICAM2 (TMED7-TICAM2 readthrough)
- TP53 (tumor protein p53)
- TSC22D1 (TSC22 domain family member 1)
- XRCC1 (X-ray repair cross complementing 1)
- XRCC4 (X-ray repair cross complementing 4)
- ZNRD2 (zinc ribbon domain containing 2)
